Organism: Homo sapiens
Source: Harmonizome dataset DisGeNET Gene-Disease Associations
Set type: disease
Association: gene-disease associations curated from genetic association studies
Measurement: genetic association by data aggregation from genome-wide association and other genetic association studies

Genes (54):
ABCB1 ADH1A PLAAT1 SELP SERPINE1 CAD CXCL8 GPIHBP1 LDLR ACE ESR1 APOC2 APOA1 MTHFR LPL CETP VLDLR MPI MYLIP LDLRAP1 APOE AMELX SERPINA7 CD36 APOBEC1
CRP PLG POMC FLNB AGTR1 LMF1 ABCG5 PLA2G7 GATA4 MTTP FGF23 APOB LPA HHEX HMGCR MRAS SMIM10L2B ABCA1 CD14 MT1B NR4A3 ANGPTL3 ABCG8 SMIM10L2A APOA5
PCSK9 CCL5 SLCO1B1 STAP1

Gene list: Familial Hypercholesterolemia
A familial hyperlipidemia characterized by very high levels of low-density lipoprotein (LDL) and early cardiovascular disease. (Human Disease Ontology, DOID_13810)
Link: https://www.disgenet.org/browser/0/1/0/C1275461
